Organism: Mus musculus
Source: MSigDB 2026.2.Mm, Mammalian Phenotype Ontology

Members (52):
Adamts6, Arl6, Bmp5, Bmpr1b, Cacna1s, Cbx2, Ccn2, Ccp110, Chuk, Col27a1, Cplane1, Derl2, Dll3, Dyrk2, Efnb1, En1, Fgfr2, Flnb, Foxc1, Fras1, Gli3, Hoxa10, Hoxa4, Hoxa5, Hoxb2,
Hoxb4, Hoxb7, Hoxb8, Hoxb9, Hoxc4, Hoxc8, Ift25, Ift27, Kat2a, Kmt2a, Myog, Pax1, Pcnt, Prickle1, Rpl38, Rps7, Sox11, Sox9, Ssbp3, Sulf1, Sulf2, Tasp1, Tshz1, Vangl2, Wbp11,
Zbtb16, Zeb1

Set: MP_ABNORMAL_STERNEBRA_MORPHOLOGY
any structural anomaly of one segments of the primordial sternum of the embryo; these segments fuse to form the body of the adult vertebrate sternum
Exact source: MP:0004322
